Organism: Mus musculus
Source: miEAA, GO Annotations indirect mature

microRNAs (3):
- mmu-miR-17-5p
- mmu-miR-26a-5p
- mmu-miR-324-3p

microRNA set: RAVE complex (GO:0043291)
